Organism: Mus musculus
Source: CellMarker 2.0
Tissue: Undefined
Condition: normal

Marker genes (21):
- Bgn (biglycan): experiment (PMID 35417692)
- Cd47 (CD47 antigen (Rh-related antigen, integrin-associated signal transducer)): company (PMID )
- Cd81 (CD81 antigen): company (PMID )
- Cdh2 (cadherin 2): experiment (PMID 35354953)
- Col1a1 (collagen, type I, alpha 1): experiment (PMID 32059779, 32769974, 35417692)
- Col1a2 (collagen, type I, alpha 2): experiment (PMID 32769974)
- Col3a1 (collagen, type III, alpha 1): experiment (PMID 35417692)
- Col5a1 (collagen, type V, alpha 1): experiment (PMID 32769974)
- Dcn (decorin): experiment (PMID 35417692)
- Fbln1 (fibulin 1): experiment (PMID 32769974)
- Fbln2 (fibulin 2): experiment (PMID 32769974)
- Il1r1 (interleukin 1 receptor, type I): reported as CD121a; company (PMID )
- Itgb1 (integrin beta 1 (fibronectin receptor beta)): reported as CD29; company (PMID )
- Loxl1 (lysyl oxidase-like 1): experiment (PMID 32769974)
- Lrp1 (low density lipoprotein receptor-related protein 1): reported as CD91; company (PMID )
- Lum (lumican): experiment (PMID 32769974, 35417692)
- Mme (membrane metallo endopeptidase): reported as CD10; company (PMID )
- Pdgfra (platelet derived growth factor receptor, alpha polypeptide): reported as CD140a; company (PMID ); experiment (PMID 35417692)
- Pdgfrb (platelet derived growth factor receptor, beta polypeptide): reported as CD140b; company (PMID )
- S100a4 (S100 calcium binding protein A4): experiment (PMID 32769974)
- Vimentin: company (PMID )

Cell type: Fibroblast, Undefined
Cell Ontology: CL:0000057
Papers: Single-Cell Transcriptome Atlas of Murine Endothelial Cells. Cell 2020 (PMID 32059779) | Single-cell analysis uncovers fibroblast heterogeneity and criteria for fibroblast and mural cell identification and discrimination. Nature communications 2020 (PMID 32769974) | Neutrophils direct preexisting matrix to initiate repair in damaged tissues. Nature immunology 2022 (PMID 35354953) | A mesenchymal to epithelial switch in Fgf10 expression specifies an evolutionary-conserved population of ionocytes in salivary glands. Cell reports 2022 (PMID 35417692)
